Organism: Homo sapiens
Source: Enrichr library lncHUB lncRNA Co-Expression
Set type: genes whose expression correlates most with the named gene across public RNA-seq samples
Resource: https://amp.pharm.mssm.edu/lnchub/

Genes (100):
ADAT3, ADCK5, ARHGEF16, ARPC5L, ASPHD2, ATOH7, BAIAP2L2, BICDL2, CAPN5, CBLC, CDC42EP1, CPZ, CT47A1, CT47A10, CT47A11, CT47A12, CT47A2, CT47A3, CT47A4, CT47A5, CT47A6, CT47A7, CT47A8, CT47A9, CTSE,
DMRTB1, ENTPD3, EPHA2, ETV2, FA2H, FBXL6, FOXH1, FUT2, GFUS, GLI4, GPR20, GPR78, GPRC5A, GRIN2D, GSKIP, H2AL3, HES4, HS3ST6, INAVA, KIFC2, KLF16, KLF2, LIPM, LPCAT4, LRRC69,
MCU, MISP, MKRN2OS, MST1R, NOP10, NPAP1, NPSR1, ODF4, PALM3, PANO1, PFN3, PHLDA2, PLCB3, PLEC, PRSS41, RNF207, RNF223, RNF224, RTP1, S100P, SACK1H, SAXO5, SH2D3A, SLC16A5, SLC29A3,
SLC45A4, SLC9A1, SNX31, SPANXD, STPG4, STYXL2, TEX19, TEX46, THEM6, TMC7, TMEM238, TOR4A, TRNP1, TSPAN15, TUBA3C, UPK1A, UPK1B, UPK2, VASP, VILL, VPS37B, VSIG2, ZBTB7A, ZDHHC7, ZFPM1

Gene set: LINC01300
